# thin epidermis

Organism: Mus musculus (genes given as human orthologs)
Source: Harmonizome dataset MPO Gene-Phenotype Associations
Set type: phenotype
Association: gene-phenotype associations from phenotyping studies of knockout mice
Measurement: association by various assays depending on phenotype

reduced thickness of the superficial epithelial portion of the skin (Mammalian Phenotype Ontology, MP_0001218)

Genes (26):
- ABCA12 (ATP binding cassette subfamily A member 12)
- ATR (ATR checkpoint kinase)
- BCL11B (BCL11 transcription factor B)
- CD44 (CD44 molecule (IN blood group))
- DGAT2 (diacylglycerol O-acyltransferase 2)
- EGFR (epidermal growth factor receptor)
- ESR2 (estrogen receptor 2)
- FERMT1 (FERM domain containing kindlin 1)
- FGF10 (fibroblast growth factor 10)
- FGFR2 (fibroblast growth factor receptor 2)
- GAB1 (GRB2 associated binding protein 1)
- IGF1R (insulin like growth factor 1 receptor)
- JUP (junction plakoglobin)
- KL (klotho)
- MAP3K11 (mitogen-activated protein kinase kinase kinase 11)
- MAPK8 (mitogen-activated protein kinase 8)
- MIR205 (microRNA 205)
- MPV17 (mitochondrial inner membrane protein MPV17)
- NR1H2 (nuclear receptor subfamily 1 group H member 2)
- PDGFRA (platelet derived growth factor receptor alpha)
- PORCN (porcupine O-acyltransferase)
- PTGES3 (prostaglandin E synthase 3)
- PTHLH (parathyroid hormone like hormone)
- RAF1 (Raf-1 proto-oncogene, serine/threonine kinase)
- RUNX2 (RUNX family transcription factor 2)
- SFN (stratifin)

Link: http://www.informatics.jax.org/searches/Phat.cgi?id=MP:0001218
